AGBL4 (Homo sapiens): relations recorded in MSigDB transcription factor motif sets

AGBL4 has its expression controlled by CDX2; CUX1; FOXO4; POU2F1; STAT5A.